Organism: Homo sapiens
Source: Harmonizome dataset Pathway Commons Protein-Protein Interactions
Set type: interacting protein
Association: protein-protein associations from low-throughput or high-throughput protein-protein interaction data
Measurement: association by data aggregation

Genes (16):
POMGNT1, ZNF184, CENPK, CTBP2, SUMO1, SUMO2, SOX5, HDAC1, SHOX, DAZAP2, SUMO3, TRIP12, UBE2J1, SOX2, UBC, CTNNB1

Set: SOX6
SRY (sex determining region Y)-box 6. This gene encodes a member of the D subfamily of sex determining region y-related transcription factors that are characterized by a conserved DNA-binding domain termed the high mobility group box and by their ability to bind the minor groove of DNA. The encoded protein is a transcriptional activator that is required for normal development of the central nervous system, chondrogenesis and maintenance of cardiac and skeletal muscle cells. The encoded protein interacts with other family members to cooperatively activate gene expression. Alternative splicing results in multiple transcript variants.[provided by RefSeq, Mar 2009] (NCBI Entrez Gene Database, 55553)
Link: http://www.ncbi.nlm.nih.gov/gene/55553
